# metabolic dysfunction-associated steatohepatitis

Organism: Xenopus laevis
Source: Alliance of Genome Resources disease annotations
Evidence codes: IEA electronic annotation

A metabolic dysfunction-associated steatotic liver disease characterized by the presence of inflammation with hepatocyte injury such as ballooning, with or without fibrosis.

Associated genes (39):
- acer3.L (alkaline ceramidase 3 L homeolog): marker via orthology, IEA based on ACER3 (Hsa)
- acer3.S (alkaline ceramidase 3 S homeolog): marker via orthology, IEA based on ACER3 (Hsa)
- adra2a.L (adrenoceptor alpha 2A L homeolog): marker via orthology, IEA based on ADRA2A (Hsa)
- adra2a.S (adrenoceptor alpha 2A S homeolog): marker via orthology, IEA based on ADRA2A (Hsa)
- apoa1.L (apolipoprotein A-I L homeolog): implicated via orthology, IEA based on APOA1 (Hsa)
- apoa1.S (apolipoprotein A-I S homeolog): implicated via orthology, IEA based on APOA1 (Hsa)
- ccl5.L (chemokine (C-C motif) ligand 5 L homeolog): marker via orthology, IEA based on CCL5 (Hsa)
- ccl5.S (chemokine (C-C motif) ligand 5 S homeolog): marker via orthology, IEA based on CCL5 (Hsa)
- cldn1.L (claudin 1 L homeolog): marker via orthology, IEA based on CLDN1 (Hsa)
- cldn1.S (claudin 1 S homeolog): marker via orthology, IEA based on CLDN1 (Hsa)
- cxcl10.L (C-X-C motif chemokine ligand 10 L homeolog): marker via orthology, IEA based on CXCL10 (Hsa)
- cxcl10.S (C-X-C motif chemokine ligand 10 S homeolog): marker via orthology, IEA based on CXCL10 (Hsa)
- cyp7a1.L (cytochrome P450 family 7 subfamily A member 1 L homeolog): marker via orthology, IEA based on CYP7A1 (Hsa)
- cyp7a1.S (cytochrome P450 family 7 subfamily A member 1 S homeolog): marker via orthology, IEA based on CYP7A1 (Hsa)
- htr2b.L (5-hydroxytryptamine (serotonin) receptor 2B, G protein-coupled L homeolog): implicated via orthology, IEA based on HTR2B (Hsa)
- htr2b.S (5-hydroxytryptamine (serotonin) receptor 2B, G protein-coupled S homeolog): implicated via orthology, IEA based on HTR2B (Hsa)
- il10.L (interleukin 10 L homeolog): implicated via orthology, IEA based on IL10 (Hsa)
- il10.S (interleukin 10 S homeolog): implicated via orthology, IEA based on IL10 (Hsa)
- il6.L (interleukin 6 L homeolog): implicated via orthology, IEA based on IL6 (Hsa)
- il6.S (interleukin 6 S homeolog): implicated via orthology, IEA based on IL6 (Hsa)
- irf5.L (interferon regulatory factor 5 L homeolog): marker via orthology, IEA based on IRF5 (Hsa)
- irf5.S (interferon regulatory factor 5 S homeolog): marker via orthology, IEA based on IRF5 (Hsa)
- krt18.3.L (keratin 18, gene 3 L homeolog): marker via orthology, IEA based on KRT18 (Hsa)
- krt18.3.S (keratin 18, gene 3 S homeolog): marker via orthology, IEA based on KRT18 (Hsa)
- krt18.L (keratin 18, type I, gene 1 L homeolog): marker via orthology, IEA based on KRT18 (Hsa)
- krt18.S (keratin 18, type I, gene 1 S homeolog): marker via orthology, IEA based on KRT18 (Hsa)
- lepr.L (leptin receptor L homeolog): implicated via orthology, IEA based on LEPR (Hsa)
- lepr.S (leptin receptor S homeolog): implicated via orthology, IEA based on LEPR (Hsa)
- nr1h4.L (nuclear receptor subfamily 1 group H member 4 L homeolog): marker via orthology, IEA based on NR1H4 (Hsa)
- nr1h4.S (nuclear receptor subfamily 1 group H member 4 S homeolog): marker via orthology, IEA based on NR1H4 (Hsa)
- ripk3l.2.L (receptor interacting serine/threonine kinase 3-like, gene 2 L homeolog): marker via orthology, IEA based on RIPK3 (Hsa)
- serpinf1.L (serpin peptidase inhibitor, clade F (alpha-2 antiplasmin, pigment epithelium derived factor), member 1 L homeolog): implicated via orthology, IEA based on SERPINF1 (Hsa)
- smad10.L (SMAD family member 10 L homeolog): marker via orthology, IEA based on SMAD4 (Hsa)
- smad10.S (SMAD family member 10 S homeolog): marker via orthology, IEA based on SMAD4 (Hsa)
- smad4.L (SMAD family member 4 L homeolog): marker via orthology, IEA based on SMAD4 (Hsa)
- smad4.S (SMAD family member 4 S homeolog): marker via orthology, IEA based on SMAD4 (Hsa)
- sod2.L (superoxide dismutase 2 L homeolog): implicated via orthology, IEA based on SOD2 (Hsa)
- sod2.S (superoxide dismutase 2 S homeolog): implicated via orthology, IEA based on SOD2 (Hsa)
- vwf.L (von Willebrand factor L homeolog): marker via orthology, IEA based on VWF (Hsa)

Identifier: DOID:0080547
Synonyms: MASH; NASH; non-alcoholic steatohepatitis; nonalcoholic steatohepatitis
Parent terms: is a metabolic dysfunction-associated steatotic liver disease
